Organism: Rattus norvegicus
Source: Rat Genome Database disease ontology annotations
Evidence codes: ISO sequence orthology; ISS sequence or structural similarity

Genes annotated directly (1):
- Zic2 (Zic family zinc finger 2): ISO from CTD; ISO from OMIM; ISO from ClinVar PMID:11285244; 1 more

Disease: holoprosencephaly 5
A holoprosencephaly that has material basis in heterozygous mutation in the ZIC2 gene on chromosome 13q32.
Identifier: DOID:0110878
Synonyms: HPE5; ZIC2-RELATED CONDITION
Parent terms: is a autosomal dominant disease; is a holoprosencephaly
